alkenylglycerophosphocholine hydrolase activity
Gallus gallus, Gene Ontology annotations

Catalysis of the reaction: H2O + 1-(1-alkenyl)-sn-glycero-3-phosphocholine = L-1-glycero-3-phosphocholine + an aldehyde.

Identifier: GO:0047408
Parent terms: is a ether hydrolase activity
Aspect: molecular function
Evidence codes: IEA electronic annotation

Genes annotated directly (1):
- TMEM86A (transmembrane protein 86A): enables, IEA
